Organism: Homo sapiens
Source: Rat Genome Database Pathway Ontology annotations
Evidence codes: EXP inferred from experiment; ISO sequence orthology; TAS traceable author statement

Genes annotated directly (6):
- ARG1 (arginase 1): EXP from SMPDB; ISO PMID:4062872
- ARG2 (arginase 2): TAS PMID:19764983
- ASL (argininosuccinate lyase): EXP from SMPDB; ISO PMID:4062872
- ASS1 (argininosuccinate synthase 1): EXP from SMPDB; ISO PMID:4062872
- CPS1 (carbamoyl-phosphate synthase 1): EXP from SMPDB; ISO PMID:3680220; ISO PMID:4062872
- OTC (ornithine transcarbamylase): EXP from SMPDB; ISO PMID:3680220; ISO PMID:4062872

Genes annotated directly: EXP from SMPDB (8):
GOT2 SLC1A4 GLS2 SLC25A15 GLUD1 GPT SLC1A5 SLC25A12

Pathway: urea cycle pathway
The series of metabolic reactions, occurring in the liver, by which the ammonia derived from the breakdown of amino acids combines with carbon dioxide to form urea.
Identifier: PW:0000076
Parent terms: is a amino acid metabolic pathway
